Organism: Bos taurus
Source: Gene Ontology annotations
Aspect: cellular component
Evidence codes: IEA electronic annotation

Genes annotated directly (1):
- SIN3B (SIN3 transcription regulator family member B): located in, IEA

GO term: autosome
Any chromosome other than a sex chromosome.
Identifier: GO:0030849
Parent terms: is a chromosome
